Organism: Homo sapiens
Source: ChEA3 tissue library, adipose
Content: genes co-expressed with the factor in samples of this tissue

Co-expressed genes (300):
ASAP1, ATXN7, RPGRIP1L, PDZD8, CNTLN, SRGAP1, PRRC2C, IPO9, MMS22L, PTCH1, SSH1, ZNF568, MYO9A, WDR31, KAT6A, HIVEP3, IREB2, S100PBP, PTPN14, TNRC6B, ABHD18, GPR157, LIPG, RPRD2, NIN,
NT5DC3, AFG2A, USP49, RBM41, CLIP1, RAD54L2, APOBEC3D, SCRG1, SNX27, PIK3C3, CEP97, ATP6V0A2, YLPM1, CEP43, PLEKHA3, OSBPL6, GAREM1, RYBP, KAT7, HINFP, DHX36, TMEM41A, TET2, MOGAT3, AUTS2,
AP4S1, PLCE1, KLF7, PDZD7, ZNF570, PRRG3, TNFRSF13C, LDB3, TRIM38, SCN3B, FOXL2NB, PHIP, CARMIL1, RP11-229P13.2, PATJ, ARHGEF12, SUSD6, KIF3B, PYGO1, BMPR1B, B4GALT1, PRDM1, SAG, CHIC2, DSTYK,
OTUD7B, GPR135, OTUD4, CEP41, KLHL7, SHC4, CDKL5, KLHL8, BTBD7P1, ZNF70, LRRC69, ZBTB8B, TTLL5, PPARA, NUDT6, EXPH5, IFT56, RAB21, CACNB4, NAALADL2, SLC35F1, AAK1, P2RX4, DNMT3A, GINS4,
SPECC1, AMMECR1, ERC1, ARIH1, NHLRC2, RP11-617J18.1, PRR14L, CYP1A2, RIC3, AC000367.1, CDH7, GPM6B, NRXN3, ZNF527, HACE1, FOXP2, SLC35D1, ZBTB20, FAM110B, AFMID, CREB3L2, CNNM2, SFI1, TRIP11, KCNJ15,
PXMP4, KIN, SNX22, PCDH9, KICS2, ZNF746, ZNF26, ZBTB8A, MALT1, GDPGP1, PUS1, SKIDA1, PARD6B, SYT5, VPS33A, ZNF562, SNRPD1, SNAPC3, NPFFR1, ZNF268, LCOR, INTS6, ROR1, TRNT1, PCDHGA10,
MARVELD3, PAX5, ANKS1B, KCNMB1, PCDHB9, SLC15A1, EFCAB11, FAM234B, PHF14, SPATA17, ZNF100, RP11-503N18.5, CD226, RP11-583F2.1, USP7, AHDC1, SLC4A8, E2F3, IFT88, RP5-994D16.11, HEPACAM, ZNF891, LIPH, AC073065.3, TVP23A,
RBFOX2, WDR43, FOXP1, FGD1, TOX4, ZNF462, ATP1B2, ATP11A, ONECUT2, LCLAT1, GCNT4, GRIN2B, CCDC144CP, ZNF286B, SHANK2, TRIM59, DR1, TTC7B, RAPH1, ADH6, ARID1A, CA13, ASB15, CREG2, RIPPLY3,
TRIM41, YWHAQP5, FANK1, DNAJC21, RND2, MTR, SHOX, ERCC4, TNRC6C, ZNF284, SYT12, KPNB1, EIF4G3, LRRC4C, ZNF678, AMER3, NPAS3, TMPRSS3, PIAS2, FOXK1, GK5, CTSLP2, ZC3H4, PTGIR, RUNX3,
APBA1, TRIM56, ADNP, OCLN, RP11-44M6.3, IL5RA, FANCD2, RAD51C, AC073055.2, CPEB1, RBBP5, PRLHR, SMCR8, SIM2, MIMS1, TSC22D2, CACNA1D, RICTOR, SYT14, EPPK1, POU2F1, STRIP2, PAX1, TRIM72, LLNLF-187D8.1,
PITX1, ALS2, PIGR, SRSF6, RPS2P45, SCYL3, TPR, BOD1L1, IGF1R, HOOK3, ZSWIM1, RP11-480O10.2, RP11-38O23.4, PCSK6, ARL10, SLC1A6, PAK3, ZNF652, METTL21A, ZNF578, CAMK2B, CACNG2, NMD3, TMEM131, MS4A10,
AFF4, ZNF506, KIAA1210, RP11-350G24.2, EFCAB3, KIR3DX1, SMARCC1, SRCIN1, SLC35E2A, ZNF66, CNGB1, MPZL3, RP11-334E6.2, PCDHA5, GABBR2, FBXO48, SLITRK5, PGBD4, EP300, RP11-93O17.2, SH2D4A, TIAL1, CNR2, GPATCH2, AQR

Transcription factor: MTF1 (metal regulatory transcription factor 1)
